Organism: Caenorhabditis elegans
Source: Gene Ontology annotations
Aspect: biological process
Evidence codes: IDA direct assay

Genes annotated directly (1):
- ced-1 (Cell death abnormality protein 1): involved in, IDA PMID:18606143

Further genes annotated to more specific terms (192):
abu-1, abu-10, abu-11, abu-15, abu-2, abu-4, abu-5, abu-6, abu-7, abu-8, abu-9, acl-12, acs-11, appg-2, apy-1, arl-6, atf-6, atfs-1, bca-1, bre-1, bus-5, C14B9.2, C36B7.6, C47E12.3, catp-3,
cbp-3, cdc-48.2, cdkr-3, cdr-4, cht-1, ckb-2, ckb-4, clec-121, clec-67, clpp-1, cnx-1, col-109, col-89, crld-1, crt-1, cup-2, cutc-1, D2096.6, dcp-66, der-2, dhhc-10, dnj-27, dnj-28, dnj-7, dpy-18,
dsc-4, dve-1, ech-3, erd-2.1, ero-1, F10C2.5, F18H3.4, F22E5.6, F32D8.7, F38B6.6, F41B4.3, F46C5.9, F48E8.4, F52B11.2, F54C8.7, F57B9.3, fbxa-60, fbxb-53, fipr-24, fis-2, flp-2, frpr-11, gad-3, gale-1, gcn-2,
ger-1, gfat-1, ggtb-1, gly-5, gst-1, gst-38, haf-1, hda-1, hrdl-1, hsp-16.1, hsp-16.11, hsp-16.41, hsp-16.48, hsp-16.49, hsp-3, hsp-4, hsp-6, hsp-60, hsp-70, hut-1, idpc-2, idpc-5, idpp-9, ile-1, imp-2,
ire-1, irld-6, lec-8, let-607, lgmn-1, lin-40, lin-53, lips-11, lonp-1, mals-1, manf-1, mpdu-1, nas-38, nlp-28, nsf-1, ostb-1, pdi-1, pdi-2, pdi-6, pek-1, pept-2, pqn-16, pqn-2, pqn-54, pqn-57,
pqn-71, pqn-74, pqn-76, pqn-78, pqn-79, pqn-90, pqn-91, R02D3.8, R07E5.7, R12E2.13, rer-1, rfgp-1, rfgp-2, rft-2, rnf-121, rrf-2, rtcb-1, sca-1, sdz-35, sec-11, sec-12, sec-22, sel-1, sel-11, serp-1.1,
serp-1.2, skn-1, snap-1, sox-2, spcs-1, spcs-2, spcs-3, sre-23, srp-7, stc-1, T06D8.9, T09D3.3, T13C5.6, T14G8.3, T20D4.7, T24H7.2, tag-335, tag-353, tbb-6, tmbi-4, tmed-1, ubc-13, ubl-5, ubxn-1, uggt-1,
uggt-2, ulp-4, unc-68, vsra-1, warf-1, xbp-1, Y105E8A.2, Y38F1A.2, Y41C4A.11, Y41E3.8, Y54G2A.18, Y58A7A.5, Y5H2A.4, ZC168.2, ZC506.1, zip-3, ZK1307.8

GO term: cellular response to unfolded protein
Any process that results in a change in state or activity of a cell (in terms of movement, secretion, enzyme production, gene expression, etc.) as a result of an unfolded protein stimulus.
Identifier: GO:0034620
Parent terms: is a response to unfolded protein; is a cellular response to topologically incorrect protein
Child terms with annotated genes: endoplasmic reticulum unfolded protein response (177); mitochondrial unfolded protein response (15)
